# response to water-immersion restraint stress

Organism: Mus musculus
Source: Gene Ontology annotations
Aspect: biological process
Evidence codes: IEA electronic annotation; ISO sequence orthology

Any process that results in a change in state or activity of a cell or an organism (in terms of movement, secretion, enzyme production, gene expression, etc.) as a result of water immersion while being held immobile.

Genes annotated directly (4):
- Reg1 (regenerating islet-derived 1): involved in, IEA
- Mdm2 (MDM2 proto-oncogene): involved in, ISO; IEA
- Foxo3 (forkhead box O3): involved in, IEA
- Foxo4 (forkhead box O4): involved in, IEA

Identifier: GO:1990785
Synonyms: response to immobilization stress combined with water immersion
Parent terms: is a response to immobilization stress
